P0 spindle rotation delayed early emb WBPhenotype:0001109
Caenorhabditis elegans, WormEnrichr library RNAi Phenotypes WormBase 2018

Set type: genes associated with a phenotype

Genes (15):
rpn-9, tost-1, let-99, aspm-1, lrr-1, zyg-11, ZK1127.5, cyp-31A2, cdl-1, cyp-31A3, cpsf-2, cyp-31A5, pid-3, ran-3, smc-4
